Organism: Homo sapiens
Source: Gene Ontology annotations
Aspect: biological process
Evidence codes: IDA direct assay; IEA electronic annotation; IMP mutant phenotype; ISS sequence or structural similarity

Genes annotated directly (7):
- CER1 (cerberus 1, DAN family BMP antagonist): involved in, ISS; IEA
- OSR1 (odd-skipped related transcription factor 1): involved in, ISS; IEA
- BMP4 (bone morphogenetic protein 4): acts upstream of or within, IDA PMID:12141440
- SLIT2 (slit guidance ligand 2): involved in, IMP PMID:15130495
- ROBO2 (roundabout guidance receptor 2): involved in, IMP PMID:17357069
- BMP7 (bone morphogenetic protein 7): involved in, ISS; IEA
- NPNT (nephronectin): involved in, ISS PMID:15754038

Genes annotated directly: involved in, IEA (15):
ARG2, BMPER, CAT, CRLF1, EPCAM, SDC4, SFRP1, SIM1, SMAD1, SMAD2, SMAD3, SMAD5, SMAD6, SMAD7, TGFB1

Genes annotated directly: involved in, ISS (7):
- LHX1 (LIM homeobox 1)
- SIX1 (SIX homeobox 1)
- FGFR2 (fibroblast growth factor receptor 2)
- SALL1 (spalt like transcription factor 1)
- FOXC1 (forkhead box C1)
- TCF21 (transcription factor 21)
- WT1 (WT1 transcription factor)

Further genes annotated to more specific terms (27):
- HOXD11 (homeobox D11)
- GREM1 (gremlin 1, DAN family BMP antagonist)
- BMP2 (bone morphogenetic protein 2)
- GPC3 (glypican 3)
- HOXA11 (homeobox A11)
- CITED1 (Cbp/p300 interacting transactivator with ED-rich tail 1)
- NOG (noggin)
- FGF2 (fibroblast growth factor 2)
- GATA3 (GATA binding protein 3)
- PAX2 (paired box 2)
- PKD2 (polycystin 2, transient receptor potential cation channel)
- SHH (sonic hedgehog signaling molecule)
- GDNF (glial cell derived neurotrophic factor)
- FOXJ1 (forkhead box J1)
- HS3ST3A1 (heparan sulfate-glucosamine 3-sulfotransferase 3A1)
- WNT11 (Wnt family member 11)
- SOX9 (SRY-box transcription factor 9)
- TACSTD2 (tumor associated calcium signal transducer 2)
- MYC (MYC proto-oncogene, bHLH transcription factor)
- FOXD1 (forkhead box D1)
- CALB1 (calbindin 1)
- HES1 (hes family bHLH transcription factor 1)
- HS3ST3B1 (heparan sulfate-glucosamine 3-sulfotransferase 3B1)
- KIF26B (kinesin family member 26B)
- FGF1 (fibroblast growth factor 1)
- TMEM59L (transmembrane protein 59 like)
- PAX8 (paired box 8)

GO term: ureteric bud development
The process whose specific outcome is the progression of the ureteric bud over time, from its formation to the mature structure.
Identifier: GO:0001657
Parent terms: is a mesonephric tubule development
Child terms with annotated genes: metanephric part of ureteric bud development (4); ureteric bud morphogenesis (31); mesenchymal cell proliferation involved in ureteric bud development (2)
